Organism: Macaca mulatta
Source: Gene Ontology annotations
Aspect: molecular function
Evidence codes: IEA electronic annotation

Genes annotated directly (2):
- TMEM86A (transmembrane protein 86A): enables, IEA
- PPP6R1 (protein phosphatase 6 regulatory subunit 1): enables, IEA

GO term: alkenylglycerophosphocholine hydrolase activity
Catalysis of the reaction: H2O + 1-(1-alkenyl)-sn-glycero-3-phosphocholine = L-1-glycero-3-phosphocholine + an aldehyde.
Identifier: GO:0047408
Parent terms: is a ether hydrolase activity
